# postsynaptic endosome

Organism: Homo sapiens
Source: Gene Ontology annotations
Aspect: cellular component
Evidence codes: IEA electronic annotation

An endosomal compartment that is part of the post-synapse. Only early and recycling endosomes are typically present in the postsynapse.

Genes annotated directly: is active in, IEA (4):
SH3GL3, AGAP1, NSG1, PIK3C3

Further genes annotated to more specific terms (16):
- ABHD17A (abhydrolase domain containing 17A, depalmitoylase)
- ABHD17B (abhydrolase domain containing 17B, depalmitoylase)
- AKAP5 (A-kinase anchoring protein 5)
- ANP32E (acidic nuclear phosphoprotein 32 family member E)
- AP3M1 (adaptor related protein complex 3 subunit mu 1)
- EEA1 (early endosome antigen 1)
- GRIPAP1 (GRIP1 associated protein 1)
- MKLN1 (muskelin 1)
- RAB11A (RAB11A, member RAS oncogene family)
- RAB11FIP3 (RAB11 family interacting protein 3)
- SNX27 (sorting nexin 27)
- SNX6 (sorting nexin 6)
- STX12 (syntaxin 12)
- TFRC (transferrin receptor)
- VPS26B (VPS26 retromer complex component B)
- ZDHHC2 (zDHHC palmitoyltransferase 2)

Identifier: GO:0098845
Parent terms: is a endosome; part of postsynapse
Child terms with annotated genes: postsynaptic recycling endosome (11); postsynaptic early endosome (5); postsynaptic endosome membrane (9)
